# extra and ectopic neuron

Organism: Caenorhabditis elegans
Source: WormBase phenotype annotations

Animals have one or more extra neurons, which are present in places they are normally not found, when compared to the number and location of these neurons in control animals.

Genes whose perturbation gives this phenotype (4):
- cnt-2 (Arf-GAP with ANK repeat and PH domain-containing protein cnt-2): (allele) WB:WBVar00251230
- grp-1 (GTP exchange factor for ARFs 1): (allele) WB:WBVar00250916
- mom-5 (Protein mom-5): (RNAi) WBPaper00026633
- ref-1 (Regulator of fusion ref-1): (allele) WBPaper00004710

Identifier: WBPhenotype:0001194
Parent terms: is a extra and ectopic cell
